Organism: Homo sapiens
Source: Probes & Drugs

Targets (5):
- HDAC1 (histone deacetylase 1): biochemical pActivity 5.3; cellular pActivity 5.74
- HDAC2 (histone deacetylase 2): biochemical pActivity 5.52
- HDAC3 (histone deacetylase 3): biochemical pActivity 5.52
- HDAC4 (histone deacetylase 4): cellular pActivity 5.44
- NCOR1 (nuclear receptor corepressor 1): biochemical pActivity 5.52

Compound: AZUMAMIDE B
